integumentary system disease
Homo sapiens, Harmonizome dataset DISEASES Curated Gene-Disease Association Evidence Scores

A disease of anatomical entity that is located_in the integumentary system comprising the skin and its appendages. (Human Disease Ontology, DOID_16)

Set type: disease
Association: gene-disease associations by integrating evidence from manual literature curation
Measurement: association by literature curation

Genes (92):
KRT6C DSG1 ATP2C1 LPAR6 RHBDF2 DSC3 KRT1 KRT10 LAMB3 SERPINB7 PSENEN SMARCA2 KRT85 ATP7A CDH3 RTEL1 ITGA3 POC1A SLURP1 RPL21 DCLRE1B RECQL4 ELN TRPV3 LAMA3
LIPH KRT6B F12 ATP2A2 COL7A1 LORICRIN AGPAT2 KRT17 ATP6V0A2 DKC1 BSCL2 KRT6A CAVIN1 SERPING1 GJB6 NOP10 ITGB4 FBLN5 DSG4 ABCB6 KRT5 PLEC HR WNT10A LAMC2
CAV1 WRAP53 CTSC SPINK5 IKBKG KRT4 EFEMP2 NHP2 DSP TINF2 KRT16 PSEN1 TERT ITGA6 SNRPE ST14 MBTPS2 RSPO1 EXPH5 DST GJB3 KRT74 KRT71 CDSN AAGAB
TAT COL17A1 KRT13 ITPKC KRT9 POMP AQP5 GJB2 APCDD1 NCSTN ANTXR1 CD151 JUP GJB4 KRT14 SNAP29 SOX18
